Organism: Rattus norvegicus
Source: miEAA, miRWalk GO mature

microRNAs (7):
- rno-miR-124-3p
- rno-miR-132-3p
- rno-miR-190a-5p
- rno-miR-30a-5p
- rno-miR-30c-5p
- rno-miR-338-3p
- rno-miR-383-5p

microRNA set: GO0021549 cerebellum development
